# very-long-chain fatty acyl-CoA dehydrogenase activity

Organism: Canis lupus familiaris
Source: Gene Ontology annotations
Aspect: molecular function
Evidence codes: IEA electronic annotation

Catalysis of the reaction: a very-long-chain 2,3-saturated fatty acyl-CoA + H+ + oxidized [electron-transfer flavoprotein] = a very-long-chain (2E)-enoyl-CoA + reduced [electron-transfer flavoprotein]. A very long-chain fatty acid has an aliphatic tail containing more than 22 carbons.

Genes annotated directly (2):
- ACAD11 (acyl-CoA dehydrogenase family member 11): enables, IEA
- ACADVL (acyl-CoA dehydrogenase very long chain): enables, IEA

Identifier: GO:0017099
Synonyms: very long-chain-acyl-CoA dehydrogenase activity; very-long-chain acyl-CoA dehydrogenase activity
Parent terms: is a acyl-CoA dehydrogenase activity
